# ZNF10 (zinc finger protein 10)

Organism: Homo sapiens
Source: DoRothEA, low-confidence levels D and E
Confidence scale: A (highest, curated) to E (lowest, predicted from motifs or co-expression)

Confidence E, positive mode of regulation (198):
PRC1, DDHD2, MAPK8, PPIP5K2, ZNF226, ZNF141, YTHDC2, PYGO1, SLC25A36, FSIP2, ZBED5, BCLAF3, LUC7L2, ZNF566, IDS, CENPC, N4BP2L2, SRSF11, HGSNAT, LRP2BP, MROH7, ZNF529, CCDC14, VCPKMT, ANGEL2,
LYRM9, ZSCAN30, PRSS50, CCDC180, TIA1, P4HB, COQ10A, RIC3, HECTD2, ZNF518A, CTSA, ZNF451, CARF, ZRANB2, MON2, CFAP91, ZNF84, RAB28, LRP6, ZNF793, SENP6, SENP7, NAF1, KLHDC1, EXOG,
GARNL3, CASP9, MICU3, GOLGA8B, DHRS12, TNRC6A, NOP10, CCDC191, TSPYL2, TBC1D32, ZNF251, C19orf18, LONRF1, ZFP28, TTC19, ZNF331, ZNF25, TECTA, UNC80, CCNH, HMGN5, DCAF16, IFT80, PGAP1, PLIN3,
ZNF135, THUMPD1, ZNF491, ZNF75A, SAXO6, NRBP2, SKIC8, ZNF418, GPRASP1, POGZ, COL4A5, AARSD1, GTF2IRD2B, RYR3, ALG9, PPWD1, USP16, CCSAP, MDH1B, ALG13, ZNF337, ZNF891, FAM76A, ADGRA3, DOP1A,
ZNF559, TRIM39, TNRC6C, ZC3H12B, GSTA4, ZNF487, AHI1, ZNF268, IFT81, ZNF571, BDH2, ILKAP, GOLGA8N, MFSD8, DNAI4, NMNAT2, BAZ2B, MYEF2, IQCN, PRMT9, FHIP1B, TRPC1, MAT2A, ZMAT1, BBOF1,
LETM2, CEP95, EPM2AIP1, ZNF789, ENOSF1, USP36, CAPS2, MTR, HFM1, KRABD1, RFXAP, COQ7, ZFAND5, RIMKLB, CEP43, ZNF540, EXTL2, HMGA1, ADAM11, TMEM67, CFAP44, MTERF2, WDR17, BBS4, STK33,
WSB1, RCOR3, RTTN, DGKE, DCAF8, CRY2, ARHGEF9, CLK4, ICA1L, SFPQ, ATP9B, SEC61A2, DNAJC27, NKTR, FN3K, TRIM33, C9orf72, PPP1R9A, SLC23A2, GTF2IRD2, UBE2R2, U2SURP, LRRC49, NAP1L5, ZNF26,
ARMCX4, ADHFE1, SLC25A14, USPL1, PJVK, GNB2, ZDBF2, ERVK3-1, ZNF140, CLIC1, ZNF266, ZNF662, SCML1, SLC25A27, RAB2B, ZNF527, BCAP31, OSGEP, TMEM50B, ZSCAN18, GRIA4, ERMARD, MBIP
